# Hypoplasia of the ear cartilage

Organism: Homo sapiens
Source: DisGeNET, all sources
Class: Finding

Score 0.1 to 0.3 (14):
- COL1A1 (collagen type I alpha 1 chain)
- COL5A1 (collagen type V alpha 1 chain)
- COL5A2 (collagen type V alpha 2 chain)
- PKHD1 (PKHD1 ciliary IPT domain containing fibrocystin/polyductin)
- LAGE3 (L antigen family member 3)
- CD96 (CD96 molecule)
- WDR4 (WDR4 tRNA N7-guanosine methyltransferase non-catalytic subunit)
- TPRKB (TP53RK binding protein)
- OSGEP (O-sialoglycoprotein endopeptidase)
- NUP133 (nucleoporin 133)
- NUP107 (nucleoporin 107)
- WDR73 (WD repeat domain 73)
- TP53RK (TP53 regulating kinase)
- DZIP1L (DAZ interacting zinc finger protein 1 like)

UMLS: C4021986
